# uridine catabolic process

Organism: Danio rerio
Source: Gene Ontology annotations
Aspect: biological process
Evidence codes: IBA biological aspect of ancestor

The chemical reactions and pathways resulting in the breakdown of uridine, uracil riboside, a ribonucleoside very widely distributed but occurring almost entirely as phosphoric esters in ribonucleotides and ribonucleic acids.

Genes annotated directly (1):
- upp1 (uridine phosphorylase 1): involved in, IBA

Identifier: GO:0006218
Synonyms: uridine breakdown; uridine catabolism; uridine degradation
Parent terms: is a uridine metabolic process; is a pyrimidine ribonucleoside catabolic process
